Factor: INSM2 (INSM transcriptional repressor 2)
Species: Homo sapiens
Database: GTRD 20.06
Method: at least one ChIP-seq meta-cluster of the factor in the promoter, -1000 to +100 bp from the transcription start site

Bound genes (1068):
ARPP19, BCAN-AS2, TYSND1, JPX, PRKCI, PRICKLE2-AS3, HEXA-AS1, RCAN1, SOX8, KLRK1, DAZAP1, ERMARD, DOHH, TBL1X, ENSG00000156273, ITGB3BP, RGS20, ZNF140, NDUFB6, RNU6-821P, R3HDM2-DT, CCN1, FLT3, SKIDA1, NUDCD3,
LZIC, BCL7A, DUSP6, PTP4A2, PHF20, SNHG11, AC034102.3, DR1, DXO, RNU6-2, LTBP1, SRCAP, USP35, DYNC1LI1, PRKG1, ARHGEF10, NAGPA, ENSG00000259532, LACTB2-AS1, SEPTIN7P1, DCAF8-DT, FNDC3B, ENSG00000253330, AC093512.1, VPS51,
NRP1, ENSG00000259522, NDUFS3, GFM2, CALM3, TOM1, EIF2B3, NDUFB7, AGTPBP1, DYNLT2, ISCA1, COTL1, STRN3, LOC101927702, ENSG00000267001, RARA, SEC13, NEAT1, GLA, PAFAH2, ZNF398, ENSG00000217801, ENSG00000235647, PDS5A, SYTL2,
AP005137.2, AC005332.4, ELAVL2, SEMA6A, AL161937.1, NAGLU, ASCC1, TEAD1, COP1, RILPL1, ENSG00000272645, WHR1, ZMIZ1, GATC, MRPS31, PPM1A, ZNF213-AS1, SH3PXD2B, ENSG00000270607, TBL3, CSGALNACT1-AS1, ZC3H6, EXD1, ZNF106, RAPGEF5,
MBTPS2, ZCCHC24, RERE, SNAP23, CREM, GPAM, ENSG00000253552, KLKP1, GNAL, ARHGAP24, MAX, TRAJ7, WSB2, CSNK1G3, AC005736.2, ENSG00000257155, ZBED6, AP3S2, ADGRL2, CAPS2, ACTBL2, WDR25, GLI3, MAGOHB, SNTA1,
VIM, XTBD1, TPR, IQCH, RAB11B, CBX4, ASH1L, PLEKHG7, TMTC2, NUBPL, MIR194-1, HDAC7, LIG1, STX16, ENSG00000272896, C9orf43, DCTPP1, LINC02093, VWA8, RAD18, CHP1, CSNK1D, TBC1D9, ARID1A, TAF15,
KBTBD4, GPHN, RPP14, ARRB1, GABPB2, POLR2M, AL627171.1, RPS7, AC008406.3, CFAP74, SUDS3, BACH2, CIDECP1, ADPGK, ARAF, MVK, DNTTIP2, SMIM2-AS1, INO80B-WBP1, GTF2A1-AS1, AL645608.8, DNAAF10, HMBS, MEF2C, DYNLT2B,
KRT75, AC005785.1, KLHL22, CTSA, REPS1, MIR615, KTN1, EZH2, FLJ46284, EVI5L, FLVCR2, KLC1, SSBP2, GCHFR, ENSG00000246250, HMG20A, ENSG00000250299, BMF, GPR107, SNORA13, HOXB9, GRID1-AS2, GTF2H4, RING1, REXO4,
PHF1, C17orf75, TSC1, TRIAP1, STAU2-AS1, MARCOL, RHOBTB2, TMEM260, ZFP30, ENSG00000258325, BASP1-AS1, AC135048.3, ZNF674, RNU6-859P, LINC01664, VXN, B4GAT1, HSPE1-MOB4, CDCA2, UBE2I, DNAJB12, CMTR1, FILIP1, SDR39U1, HOOK1,
GCAT, ENSG00000283189, ITGA7, RPA2, CABIN1, ENTPD6, GTF2IP12, REV1, HCG27, ENSG00000215154, NELFA, CCBE1, MEF2A, GOLGA3, RO60, PRKAG2, GTF3C5, SLC11A2, ENSG00000276784, POLE4, CLCN7, MCOLN1, ELAPOR1, JMJD1C, ZCCHC4,
LINC01635, SMC3, LMF1, USP9X, SMG7-AS1, AKIRIN2, ECH1, MPHOSPH9, FAABTP, HBP1, CALM2, SLC25A53, MRPL39, MTFR2, TSKU, ENSG00000215790, C10orf88, SLX9, NUBP1, CREB5, NCAM1-AS2, ACVR1B, HOMER1, CDC7, PCSK2,
YAP1, PICALM, SELENOH, ABR, NEMP1, ENSG00000274430, HMGA2, CCN2, LATS2, METAP2, LCN15, PAK1, KRABD3, RAB5IF, MAN1C1, RHOBTB3, ZNF839, ATAD2, CT62, AMOTL2, MYPN, ETHE1, PIAS1, PPIP5K2, NME1-NME2,
ZNF555, FRAS1, CENPU, ENSG00000255139, AC011815.1, ACOT9, TMEM167B, LOC101928782, PBX2, AFMID, EHHADH, GARNL3, ZNF433, CHCHD7, TRAM1, LRRC8A, MAN2A2, ENSG00000253227, ENSG00000260657, NADK2, MAFF, TMED1, DCDC2B, NDUFS7, AP003774.1,
ENSG00000256632, ENSG00000270136, ENSG00000141979, AL512791.1, AC020978.4, ALKBH3-AS1, HOXB3, WDR24, PPP2R3B, SH2D5, KDM3A, FANK1-AS1, TMEM141, MRPL4, WDR41, H4C3, TSKU-AS1, CCDC97, HSPE1, ZNF593, TMEM121B, MAP3K13, TRMT1, MDH1, LOC124903670,
DMAP1, AC093503.1, ELFN2, LINC01775, MRPS31P5, COMMD4, SCAND3, ENSG00000255568, ELP3, ILF3, MIR5188, GTF2I, ENSG00000196295, PGS1, ZNF165, NCOR2, NCDN, FBXO27, SEPTIN9, ICMT-DT, NUDT18, ZNF470, ENSG00000180385, HOXD11, UNC5B-AS1,
NBPF19, SBK1, WTIP, H4C8, NME1, CTNNB1, ACAT2, ZMPSTE24, POP4, FOS, SOWAHC, ENSG00000240875, RNF215, LAMP1, GUSBP1, INHA, DZIP1L, RNVU1-14, EPHA2, ENSG00000231409, RCAN2, CCDC77, PLEKHG5, ENPP3, WDR11,
H4C1, AC142472.1, RFTN1, NR2F1, GINS1, BLOC1S1, MTHFR, LOC127814295, YTHDC1, ARG2, HOXC10, FAM86FP, AL049648.1, CCDC192, NUS1, RAB2B, NUP214, RAD23A, LOC392266, TM7SF3, MIR4530, DNAJC6, HEXIM1, PTPRM, NAV2,
TMEM248, RBM17, NMNAT1, IGF1R, MNMIP1, ALOXE3, KCTD5, H4C4, CCT2, ARHGAP1, NCAM1, TTC21B, KCNJ5, DUS1L, R3HDM2, SAR1B, SEC1P, GZF1, PSTK, PFKFB3-AS1, MCC, SPAG4, AC022509.4, AC079305.1, LIN54,
ENSG00000165121, ENSG00000277916, WARS1, EIF6, CHEK2, AC113398.2, ENSG00000272894, PIH1D2, KRT8, ZKSCAN3, YAP1-DT, RNU6-1039P, BRWD1, RPL18, RDUR, GTF2A1, GANC, LINC00680, SNAP47, WWC2, GPR85, SH3BGRL3, PTCH1, ADAP2, ZNF408,
LYPLA2, MRPL27, ENSG00000228242, RPL27, DDX5, LINC01010, AC104695.4, STK40, FRA10AC1, METTL15, RN7SL521P, NUAK1, RCOR1, C17orf58, TIMM22, TSFM, KLHL32, ENSG00000225760, LYSET, ITFG2-AS1, NDUFC2-KCTD14, LSG1, ANKRD13A, ENSG00000273049, ARVCF,
SRFBP1, TIPRL, XPO6, EEFSEC, ANAPC5, MYL12B, RPS26, TSR1, PACSIN2, CCAR2, ENSG00000266929, TOP3B, AAGAB, RNVU1-31, AXL, AL663074.1, B4GALT6, RAD21L1, PLEKHM1, RFFL, CDC42EP4, CWC25, LINC01547, WDR11-DT, ALKBH3,
AC017083.1, ENSG00000224032, CGA, LURAP1L-AS1, GFI1B, RAD9B, FOXB1, MRPL45, SPRED2, CPEB2-DT, TSC22D4, SLC35E2B, ANKRD18B, KPNB1-DT, AVPI1, CENPC, DCP1A, ING4, ENSG00000259349, ISLR2, HNRNPA1, NKAPD1, KLHDC8A, ADAR, SF3A3,
SNHG3, USP31, S100PBP, MYO5C, PHIP, CEP95, JAGN1, STARD10, UBXN6, PET117, AC068418.1, LINC01145, ENSG00000278144, VPS29, FERRY3, PHF12, ANK1, OGT, NOL8, CDK5RAP1, AC124067.1, S100A2, AP000347.2, AARSD1, PDE8A,
SMIM26, HMGB2, DOCK7-DT, GARS1, ENSG00000259066, ENSG00000277602, ARHGEF2, MED23, NUP155, KCTD9, TEFM, ODR4, BAX, CENPK, FNTB, ENSG00000245958, POU3F1, MTF2, ICMT, PRSS23, ZNF260, ZNF217, LMF2, MIR5700, RGS5,
RFC1, ETV5, PAWRP1, NFIB, MMAB, MDM2, DDX51, MAP2K5, CDC42SE1, EME1, POLE, EXOSC3, CCDC159, C19orf38, ENSG00000273269, ENSG00000260729, TXNRD2, FOXJ3, ZNF433-AS1, PTPN14, FAF2, CSDE1, PKM, LINC02831, TCF19,
TBPL1, IFTAP, RAI14, AC009133.4, NDUFC2, STX3, LOC646012, ENSG00000237945, SLC16A6, NFE2L2, PAPLN, MTRFR, ABCB9, NUF2, MYH9, KRT18, STAT6, WDPCP, IER3, LOC124903031, MLLT3, ZBTB45, PIPOX, MYL6, METTL9,
KPNB1, AMPD3, LINC02709, TSC22D1, ANO8, TEAD4, RNF150, TMEM259, RAD51AP1, VPS52, AC025437.3, RAB11B-AS1, MIR548AW, APPBP2, SMARCA2, MAFK, DRG2, CAMK2N1, BASP1, EMC3, SPEN, OSBP, ENSG00000158169, CCNG2, ASXL1,
CLCN6, YARS1, CHEK1, ENSG00000261832, GUSBP11, ELAVL1, FAM216A, AP005329.3, HOXC5, LIAT1, MALAT1, IRS2, KDM1A, VLDLR-AS1, RCC1, FZD1, TCEANC, OTULIN, MARCHF8, GSTCD, AL732314.6, PITX1, AL592431.1, CLN3, CACYBP,
CEBPG, EIF2D, ZBTB40, LMNB1, NXN, CKB, TMEM167B-DT, DDX41, SEPTIN10, RN7SL446P, DBP, APTX, YWHAZ, LY6K, PPP1R37, B4GAT1-DT, AC087521.3, OSBPL8, RNVU1-23, SMARCD2, KAT6A, NCAPH2, TFRC, UBC, C12orf76,
TGILR, MAPK4, ENSG00000255508, SMG7, CCHCR1, PGK1, SALL2, MIR1302-3, TOB2, AC026401.1, LNC-LBCS, LINC01778, EIF3F, VTRNA1-2, AP2M1, NOC4L, NEURL2, PXMP2, ENSG00000273015, MED26, SLC15A1, KCTD21, TPI1P2, RNF220, LINC01411,
H3-3B, LINC01003, TARS2, TMEM87A, ITPR1, TRIB1, FEM1B, MIR3659HG, SURF6, FOXN3-AS1, SREBF2, ATF4, KIAA0319L, SETD1A, GNB2, SLMAP, KDM7A, ENSG00000272741, FCHSD2, ERBB3, MRPL1, GLRX3, ALG1, ZSWIM9, NME5,
PITX2, ENSG00000265916, NR4A3, KRT19, COPS7A, STX18-AS1, DAGLB, CACUL1, FHL1, LINC01592, LINC01275, HSPD1, EML2, CLIP1, PAWR, SNX10-AS1, PDE4A, SLC33A1, GIPC1, SNHG17, LGALS8-AS1, C21orf58, HTD2, ENSG00000204709, MIR4727,
ZNF271P, EP400P1, TFAP4, USP30, SLC44A1, MEGF10, IDI1, AURKAIP1, SLC4A1AP, USPL1, MAZ, KLHDC9, DHRS7B, ZNF641, THG1L, IPO4, CAPZA2, BRMS1L, SGSM2, AC022146.2, PRC1, IRF9, LOC105371430, PKNOX1, DISC1,
FEM1A, HEXA, MIR4999, ZFX-AS1, PHRF1, KHDRBS1, ENC1, CASZ1, LINC00957, STX18, ZSCAN30, PPP2R5C, PDXK, DVL2, PPP5D1P, ZNF470-DT, PPP3R1, ALDH1A2, SFR1, MIR1273C, TLE3, BX284668.6, AP4M1, GBE1, NOP16,
DHPS, LINC02172, CFAP276, PTPA, ZNF790-AS1, TNPO3, UBA1, ENSG00000279901, SEPTIN7P13, PIM1, ZNF425, LGALS8, NUCKS1, ENSG00000261067, PLAG1, NAB2, ARHGAP21, ENSG00000283352, ENSG00000275198, PITPNM2, LOC124900414, SMAP2, LINC02609, PCNT, DPP9,
XKR8, CFDP1, SLC41A1, ENSG00000254732, LBX1-AS1, MCM7, ISG20, BCO2, ARMH3, CFAP61, ZNF205, ADRM1, CASC3, ENSG00000280426, EP300, VARS2, TLCD3B, ARAP1, ENSG00000259943, MUC1, MICOS10, PURB, UCHL5, BHLHE40, PIK3R3,
TUT1, RBBP7, MYL6B-AS1, PEX39, LINC01132, ENSG00000258311, ENSG00000228903, OBSL1, TLE4, PFKFB3, NSA2, ANKRD10, OTULIN-DT, DTD1, GTPBP3, KDM5A, TRMT2A, INTS12, RN7SL2, GTF2B, CASTOR3P, WDR37, ENSG00000233858, ATG101, PEPD,
WWTR1, BMS1, ENSG00000228782, SLC39A3, AHI1, ENSG00000251151, SPNS1, AL161640.1, CMTM3, TRDMT1, MIR3913-1, ENSG00000176124, KAT14, TOR1A, SPOP, SLC25A23, H4C2, MSRB3, EFCAB7, RPS18, KLHDC10, KIAA0319, CLPB, PYGB, ARHGEF1,
ENSG00000245750, ATAD3A, KCNQ2, SPAG9, FANCD2, GBA1, ITM2C, NICN1, RRAS2, MEGF6, THBS3-AS1, ZNF169, CENPP, LRP6, SKIL, POLE3, EPHB1, FRMD4B, DOCK7, NR2C1, RNU5D-1, SCAT2, ENSG00000223745, PALMD, HIF1AN,
SEC22B, AHI1-DT, CREB3L2-AS1, TK1, AC092295.1, GIN1, ACOT7, HIVEP3, NPAS3, KAZN, SCUBE1-AS1, TGFB3, COX16, HNRNPH2, PRRC2A, RBFOX2, PCLAF, PPCDC, TM4SF19-AS1, PEAK1, HOXB-AS3, CDK12, ELF1, AC245014.3, EIF5,
SMAD1, RANBP1, PRKCE, HMGB1, THSD4, SRCAP-AS1, LGI4, RHOQ, TRIP4, TNPO2, TOX4, APOLD1, Z82244.2, ENAH, MYO3A, ENSG00000174840, AC005837.4, ZNF674-AS1, TCF3, STAT3, PARN, MYL12A, STX16-NPEPL1, NR2F1-AS1, PTPN13,
TRIP6, FANK1, CEROX1, AC084211.1, TSHZ2, ILF3-DT, ZC3H11A, TLE6, ALDOA, ZNF609, SUPT7L, GBA1LP, TNFRSF10B, LMNB1-DT, BRPF1, SAMD4A, HNRNPA0, KDM7A-DT, MECOM, SMG1P3, SEMA7A, RPS3A, LIMA1, INO80B, JMJD4,
SCRIB, ARHGAP28, TADA1, TM9SF4, DSTYK, CDIP1, YJU2, MYL12-AS1, ENSG00000272438, AC015849.2, PIGL, GPN3, STX4, ZNF461, AL008635.1, SPHK2, PNO1, PHF3
